Organism: Homo sapiens
Source: miEAA, NPInter mature

microRNAs (189):
hsa-miR-378c, hsa-miR-3064-3p, hsa-miR-195-3p, hsa-miR-489-3p, hsa-miR-758-3p, hsa-miR-3196, hsa-miR-200b-5p, hsa-miR-106a-3p, hsa-miR-19b-1-5p, hsa-miR-27b-3p, hsa-miR-877-3p, hsa-miR-374b-3p, hsa-miR-34a-3p, hsa-miR-130a-3p, hsa-miR-4644, hsa-miR-370-3p, hsa-miR-181b-3p, hsa-miR-135b-5p, hsa-miR-133b, hsa-miR-28-3p, hsa-miR-151a-3p, hsa-miR-384, hsa-miR-301b-3p, hsa-miR-30e-3p, hsa-miR-139-3p,
hsa-miR-613, hsa-miR-1271-3p, hsa-miR-382-5p, hsa-miR-335-3p, hsa-miR-4262, hsa-miR-132-3p, hsa-miR-182-3p, hsa-miR-449a, hsa-miR-378i, hsa-miR-141-3p, hsa-miR-146b-5p, hsa-miR-127-5p, hsa-miR-200a-5p, hsa-miR-7153-5p, hsa-miR-22-3p, hsa-miR-4429, hsa-miR-9-5p, hsa-miR-378a-5p, hsa-miR-302a-3p, hsa-miR-452-3p, hsa-miR-188-3p, hsa-miR-4306, hsa-miR-330-3p, hsa-miR-186-3p, hsa-miR-652-3p,
hsa-miR-301a-3p, hsa-miR-212-5p, hsa-miR-144-3p, hsa-miR-296-3p, hsa-miR-488-3p, hsa-miR-378e, hsa-miR-485-3p, hsa-miR-668-3p, hsa-miR-497-3p, hsa-miR-155-3p, hsa-miR-4782-5p, hsa-miR-6504-3p, hsa-miR-3129-5p, hsa-miR-5688, hsa-miR-494-3p, hsa-miR-378d, hsa-miR-543, hsa-miR-185-3p, hsa-miR-103a-2-5p, hsa-miR-495-3p, hsa-miR-5590-3p, hsa-miR-4770, hsa-miR-129-5p, hsa-miR-892c-3p, hsa-miR-302d-3p,
hsa-miR-129-2-3p, hsa-miR-326, hsa-miR-134-5p, hsa-miR-205-5p, hsa-miR-3118, hsa-miR-429, hsa-miR-526b-3p, hsa-miR-1197, hsa-miR-92b-3p, hsa-miR-20b-3p, hsa-miR-374a-3p, hsa-miR-217-5p, hsa-miR-138-2-3p, hsa-miR-34c-5p, hsa-miR-193b-3p, hsa-miR-146a-3p, hsa-miR-320c, hsa-miR-4458, hsa-miR-4500, hsa-miR-487a-3p, hsa-miR-154-3p, hsa-miR-136-3p, hsa-miR-200c-3p, hsa-miR-106b-3p, hsa-miR-204-3p,
hsa-miR-196b-3p, hsa-miR-211-3p, hsa-miR-149-3p, hsa-miR-520b-3p, hsa-miR-449b-3p, hsa-miR-367-3p, hsa-miR-3139, hsa-miR-3681-3p, hsa-miR-378h, hsa-miR-760, hsa-miR-655-3p, hsa-miR-92a-1-5p, hsa-miR-487b-3p, hsa-miR-29a-5p, hsa-miR-320d, hsa-miR-1306-3p, hsa-miR-361-3p, hsa-miR-501-3p, hsa-miR-378f, hsa-miR-23c, hsa-miR-433-3p, hsa-miR-151b, hsa-miR-520c-3p, hsa-miR-1224-3p, hsa-miR-3184-3p,
hsa-miR-323a-3p, hsa-miR-145-3p, hsa-miR-338-3p, hsa-miR-30b-3p, hsa-miR-342-3p, hsa-miR-142-3p, hsa-miR-1298-5p, hsa-miR-503-3p, hsa-miR-16-1-3p, hsa-miR-422a, hsa-miR-369-3p, hsa-miR-33a-3p, hsa-miR-582-3p, hsa-miR-520f-3p, hsa-miR-214-5p, hsa-miR-23a-3p, hsa-miR-224-5p, hsa-miR-25-3p, hsa-miR-379-3p, hsa-miR-6088, hsa-miR-30d-3p, hsa-miR-130b-3p, hsa-miR-143-3p, hsa-miR-3167, hsa-miR-708-3p,
hsa-miR-21-3p, hsa-miR-216a-3p, hsa-miR-6866-3p, hsa-miR-493-5p, hsa-miR-340-5p, hsa-miR-454-3p, hsa-miR-187-3p, hsa-miR-96-5p, hsa-miR-6835-3p, hsa-miR-320b, hsa-miR-502-5p, hsa-miR-23b-3p, hsa-miR-15b-5p, hsa-miR-6884-5p, hsa-miR-4676-3p, hsa-miR-221-3p, hsa-miR-378b, hsa-miR-29b-2-5p, hsa-miR-31-5p, hsa-miR-670-5p, hsa-miR-4295, hsa-miR-33b-3p, hsa-miR-876-5p, hsa-miR-532-3p, hsa-miR-376c-3p,
hsa-miR-93-3p, hsa-miR-371a-3p, hsa-miR-424-5p, hsa-miR-363-5p, hsa-miR-665, hsa-miR-3666, hsa-miR-410-3p, hsa-miR-874-3p, hsa-miR-18b-5p, hsa-miR-331-3p, hsa-miR-346, hsa-miR-539-3p, hsa-miR-423-5p, hsa-miR-374c-5p

microRNA set: CASC7
